endosome to lysosome transport (GO:0008333)
Drosophila melanogaster, FlyEnrichr library GO Biological Process 2018

Set type: genes annotated to a Gene Ontology biological process

Genes (14):
car, Ccz1, CG15399, dor, ema, fab1, g, Mon1, Rab7, rush, spin, stg1, Vamp7, Vps16A
